Organism: Mus musculus (genes given as human orthologs)
Source: Harmonizome dataset MPO Gene-Phenotype Associations
Set type: phenotype
Association: gene-phenotype associations from phenotyping studies of knockout mice
Measurement: association by various assays depending on phenotype

Genes (35):
TRIP13 BRCA2 KISS1R MSH5 LHB FANCA KISS1 MCPH1 SYCP1 ZGLP1 REC8 PRDM9 KITLG TERB1 DAZ2 SUN1 CCDC169-SOHLH2 PCSK6 PTH2 CDKN1C FANCC CDK2 DMC1 TIAL1 FIGLA
CYP19A1 PCYT1B NBN EWSR1 PSMC3IP FSHR KIT ATM PROP1 MAD2L2

Set: absent ovarian follicles
absence of the sac-like structure in the ovary which surrounds an ovum (Mammalian Phenotype Ontology, MP_0002777)
Link: http://www.informatics.jax.org/searches/Phat.cgi?id=MP:0002777
